Disease: glycogen storage disease VII
Species: Drosophila melanogaster
Database: Alliance of Genome Resources disease annotations
Description: A glycogen storage disease that is characterized by exercise intolerance, muscle cramping, exertional myopathy, and compensated hemolysis and that has material basis in homozygous or compound heterozygous mutation in the PFKM gene, which encodes muscle phosphofructokinase, on chromosome 12q13.
Identifier: DOID:11721
Synonyms: glycogenosis 7; Glycogen storage disease 7; glycogen storage disease type VII; GSD7; GSD VII; muscle phosphofructokinase deficiencies
Parent terms: is a autosomal recessive disease; is a glycogen storage disease; is a muscular dystrophy
Evidence codes: IEA electronic annotation

Associated genes (2):
- sima (similar): implicated via orthology, IEA based on Hif1a (Mmu)
- Pfk (Phosphofructokinase): implicated via orthology, IEA based on PFKM (Hsa), Pfkm (Mmu)
